GATAD1
Homo sapiens, Enrichr library Enrichr Submissions TF-Gene Coocurrence

Set type: genes that most often occur with a transcription factor in gene lists submitted by users
Resource: http://amp.pharm.mssm.edu/Enrichr

Genes (299):
LDLR, RAN, DUSP6, MDM2, ARL4C, EGR1, PKN1, SFPQ, MRTFA, CELSR1, MRPL41, KLF3, WSB1, UGCG, SH3GLB1, SLC38A2, MKNK2, RAB1A, PRNP, VSIG2, ZMAT3, PRKACB, PGK1, EEF1A1, IQGAP1,
CSTB, PXDN, CEBPB, DDX17, HNRNPH1, DDIT4, YWHAZ, NFIC, CCND1, TPM1, COLEC11, GLS, CDKN1B, JUNB, FANCA, BCLAF1, VEGFA, CSNK1A1, PABPC1, GDI2, SQSTM1, PDCD4, DDR2, RTN4, ZKSCAN1,
TCF4, PURB, NR1D2, ARPC1B, WNK1, BTG2, HBP1, PHF3, SGK1, P4HB, MEF2C, GLUL, ADD3, APP, H3-3B, CPM, PSMA7, GDF15, PRKCSH, PTP4A1, MRPS12, RPL35, GADD45B, HMGCR, LRIG1,
LPAR1, HSPH1, IGF1R, MAP1LC3B, ATF3, SSR1, ACTR2, VIM, PCBP2, SOX4, ITPRID2, ARF4, LDHA, HOOK1, HSPD1, SUZ12, RAD23B, MYC, GAPDH, ATF4, PGF, ID2, PIM1, YBX1, CCND2,
ITM2B, AFF4, MSMO1, JUND, HNRNPAB, JUN, IVNS1ABP, IRF2BP2, GCLM, DNPEP, H1-2, EIF4G2, SDC4, OGT, MTHFD2, GPI, NDRG1, PITRM1, MBNL1, CDK6, PICALM, LAP3, HSPA4, TRAF3, GNAS,
DPYSL2, SET, ALCAM, SRSF2, CTSB, CBFB, EIF5, ZFP36L2, TXNIP, PIGU, CISD2, HNRNPA0, RPL13, MELTF, ASPH, SLC7A11, IDI1, FLNB, ID3, PDPK1, B2M, ITM2C, HIF1A, CDKN1A, ZFP91,
POLR1G, LITAF, FOXO3, KHSRP, MCL1, TFRC, SQLE, HSP90AA1, SRCAP, DDOST, FOS, LGALS1, DHX8, EIF4A2, GDE1, HHAT, CD44, CCNG1, CAT, CUX1, NCOA3, TUBB2A, BNIP3L, KLF6, CALR,
EEF2, PPIA, TSC22D3, MMD, HECA, AK2, HSPA9, EIF4A1, DDX5, DMTF1, GPX1, FEM1C, SOD2, NAP1L1, EIF5A, KPNB1, IFRD1, IRS2, AURKB, SOAT2, ELOVL5, RPLP0, CYCS, HMGB1, ODC1,
SLC44A1, HNRNPU, CLTC, TPT1, SYNCRIP, GSN, PRG2, PTPN12, HSP90AB1, CYP51A1, LUC7L3, ANP32B, PTEN, DEK, TPI1, GCLC, CD164, MARCKS, GARS1, BZW1, PTP4A2, IL6ST, FADS1, ATP2A2, ZBTB10,
CHD6, PPP1CB, GLRX, NAMPT, ZFP36L1, KIF1B, EIF1, LPP, RPL31, ABCA1, FN1, PDLIM5, EPRS1, CBX5, DLC1, BHLHE40, SMG1, CDV3, DHX15, MRPS7, RPS24, CTNNB1, CBX3, COX6B1, PIK3R1,
TBL1XR1, HOOK2, CITED2, IDH1, FZD9, CLIC4, MXI1, FTH1, INSIG1, DUSP1, TSC22D1, TUBB, NUCKS1, ROCK2, ENO1, TAOK1, TMEM106B, MAT2A, PSAT1, ATP1B1, UBE2D3, HSPA8, BTG1, POLR1B, PKM,
RHOB, NR3C1, SERBP1, SRSF1, MDM4, RBM39, NLRP6, LAMP2, KLF10, ZBTB20, HNRNPA2B1, GADD45A, CALU, KRCC1, PTP4A3, ASNS, OGA, HMGB2, CTDSP2, MLF2, GNB1, ARGLU1, FASN, ACTB
